Organism: Mus musculus
Source: Enrichr library MGI Mammalian Phenotype 2017
Set type: genes associated with a phenotype

Genes (10):
- Abhd5 (abhydrolase domain containing 5)
- Cebpa (CCAAT/enhancer binding protein alpha)
- E2f4 (E2F transcription factor 4)
- Lbr (lamin B receptor)
- Lyst (lysosomal trafficking regulator)
- Nfkbia (nuclear factor of kappa light polypeptide gene enhancer in B cells inhibitor, alpha)
- Ptpn6 (protein tyrosine phosphatase, non-receptor type 6)
- Rigi (RNA sensor RIG-I)
- Spi1 (Spi-1 proto-oncogene)
- Sstr4 (somatostatin receptor 4)

Gene set: MP:0002441 abnormal granulocyte morphology
